Set: CEBPB
Species: Homo sapiens
Database: Harmonizome dataset Pathway Commons Protein-Protein Interactions
Description: CCAAT/enhancer binding protein (C/EBP), beta. This intronless gene encodes a transcription factor that contains a basic leucine zipper (bZIP) domain. The encoded protein functions as a homodimer but can also form heterodimers with CCAAT/enhancer-binding proteins alpha, delta, and gamma. Activity of this protein is important in the regulation of genes involved in immune and inflammatory responses, among other processes. The use of alternative in-frame AUG start codons results in multiple protein isoforms, each with distinct biological functions. [provided by RefSeq, Oct 2013] (NCBI Entrez Gene Database, 1051)
Link: http://www.ncbi.nlm.nih.gov/gene/1051
Set type: interacting protein
Association: protein-protein associations from low-throughput or high-throughput protein-protein interaction data
Measurement: association by data aggregation

Genes (100):
ATF5, KAT2A, ABL1, RB1, SP1, STAT5A, TP53, CCL3, MAPK14, STAT3, SUMO2, SMARCA2, SPI1, MAP3K11, DBP, TRIM28, MED23, DAXX, CDK8, RUNX1, MAPK11, SP3, UBC, SPIB, SMAD3,
PPARG, HOMER3, SMARCC1, SMAD4, FOXO1, EP300, HSF1, TP63, ESR1, HNF4A, MYB, MAPK3, PRKACA, BATF3, ATF2, MAPK1, EGR1, RPS6KA3, NOLC1, RORA, CASP1, ATF7, HDAC1, RPS6KA2, CREB5,
RPS6KA1, NRF1, ELK1, CEBPD, NFKB1, BATF, SMARCA4, CREB1, PCCA, PTGES2, TRIB1, CEBPE, DDIT3, CARM1, NCOR2, ATF3, EHMT2, AR, PRG2, SMARCB1, STAT6, MYC, NCOR1, NR3C1, HDAC9,
RARB, RPS6KA5, APOBEC3G, SUMO1, SRF, EGFR, GSK3B, SMARCA5, CAMK2A, CEBPA, ABL2, MED26, TAF9, CREBBP, HNRNPK, RUNX2, RELA, CEBPG, KAT2B, CASP8, ELAVL1, HMGA1, BHLHE41, HMGB1, ATF4
